Organism: Homo sapiens
Source: ChEA3 tissue library, pancreas
Content: genes co-expressed with the factor in samples of this tissue

Co-expressed genes (300):
STEAP1B SWAP70 RP11-501C14.7 GNB4 RFLNB HHIPL2 MYBL1 VAMP7 PSMC4 GLIS1 TSPAN5 CFAP58 PAF1 BCL2A1 NAP1L4 HOXC13 HOXC12 FOXF2 FBL INPP5A RP11-125H8.1 HMX3 PPP3R1 ZNHIT6 RPS16
TMEM156 CRYBG1 MED29 MTPN CTB-14A14.2 HOXC10 EIF3K CARD18 FBXO27 LRRC8C KLHL5 MCTP1 PPP1R14A SSX1 RP11-686D22.7 HBQ1 SATB2 CEP20 C10orf90 ELOVL2 KLHL14 CAPN11 RP11-673C5.1 BARX1 FOXO1B
CYB5R2 ACOT12 MT1L GAB3 QKI CLTA HMX2 FLVCR2 CGAS GSPT1 EIF4G2 CD33 SMIM10 TPM3 TIMM50 ANKRD40 GNA12 RPSAP41 RRM2 RPAP3 BASP1 TMEM278 UBE2S RPL39P40 RNY4P13
AKT2 STAC KCNQ5 ALKBH8 GRK5 PABIR2 GPIHBP1 RP11-126O22.1 PDE6G DDX43 CEP55 TBX18 DNAJC9 ITGA4 RP11-561N12.6 TBX1 ARHGEF6 DRAP1 NRIP3 NAP1L1 TP53TG3B PAK2 WDR76 EFHD1 FAM43A
ZNF780B DDIAS PCYT1A SUSD3 CEND1 KNL1 HTR1B RPLP2 EID2 ARHGAP11A CIMAP1D MSANTD3 USP12 MED15P5 KRT32 MPP1 BMP6 ZCCHC7 FHL2 FZD9 HNRNPF WBP1L RASSF3 RHOG G6PD
POLR1E DNA2 S100A12 HOXC11 SPDL1 CBX3 OOEP RBL1 ERBIN PTGER2 ZBTB2 RAD18 SUPT5H CCT6A UBASH3B FOXC2 TRIM6 ATF5 ARHGAP19 PHOSPHO1 PRC1 MOB1A ARHGAP17 CIP2A CBL
CTPS1 CENPVL3 LARP4 BTG4 RP11-561N12.5 RP11-1223D19.1 PRIM2 CCP110 MSRB3 SLFN12 CEP85 SIRT1 VAX1 ZBTB24 OSBPL11 SENP1 CORO1C PRR35 GATA2 STIL PTP4A2 CAP1 MICB BNIP2 UTP18
LUC7L2 DPY19L1 BNIP3P17 DLL3 HBE1 FAM81A ANP32B RGS20 ACTR3 TPX2 MFAP1 NFKBIB RP11-146E13.5 UXS1 SEPTIN7 NINJ2 ARL13B EIF2AK1 RP11-71B7.1 PDCD2 KRR1 TMEM26 SMNDC1 SEPTIN10 KIF15
IL31RA RP13-766D20.1 PIK3CB PAX2 RP11-686D22.3 STK4 SNCA CTR9 DPY19L2P1 GNGT2 H3P4 AQP9 PLEKHA8P1 ESX1 TSR1 ATP8B4 FOLR3 EIF3EP1 STX11 EIF3B PIP4K2A SMAP2 NFATC1 FBXO17 SAMD4B
SNX3 TBC1D31 AC013264.1 S100A9 FIGNL1 H2AC16 SAXO6 SKA3 TP53TG3C STOM MCOLN2 PRAME ACP7 TERT RP11-38J22.2 MEF2C ASAP1 LY96 AC008427.2 EIF5A2 S100A8 MNDA ZNF146 KIF4A PTCHD3
HBM CALHM6 NOLC1 NCF1C BCL2L2-PABPN1 PRKCB OSTM1 CXCR1 NUCLEOLIN DEFA1 DEK ZFP69B ANKRD63 MKRN1 LYN CEP70 ABCC4 E2F3 ZNF569 CDK2AP1 METAP2 GDF5 RPA1 FNBP1 RP11-167P23.4
FCGR3B EPB41L2 SIAH2 RAB8A PFN1 FPR1 ZNF878 RBP7 ZNF367 VRK2 OR51B5 VCF1 BLM RP11-564D11.3 TRIM21 CDK17 SPTA1 BTK KIF25 CENPH GIPC3 RAP1B NUP98 AKAP12 FAM30B

Transcription factor: ZNF804A (zinc finger protein 804A)
